# Nfix (nuclear factor I/X)

Organism: Mus musculus
Source: TFLink, small- and large-scale evidence

Targets (2):
Ckm, Fam89b
